Organism: Mus musculus (genes given as human orthologs)
Source: Harmonizome dataset MPO Gene-Phenotype Associations
Set type: phenotype
Association: gene-phenotype associations from phenotyping studies of knockout mice
Measurement: association by various assays depending on phenotype

Genes (46):
AHNAK, AIRE, CD247, CD276, CD28, CD44, CD74, CEBPB, CIITA, CRTAM, CXCR2, FLT3LG, GADD45B, GADD45G, HLA-DMA, IL12B, IL18, IL18R1, IL20RB, IL21R, IL27RA, IL6, IRF5, MAP3K4, MAPK14,
MOG, MPZ, NFATC2, NME2, NOD2, NOS2, NPY1R, PDLIM2, POU2AF1, PTX3, RAG2, RCAN1, RGS16, RIPK2, SAMSN1, STAT4, TLR9, TNFRSF21, TRIM27, TYK2, ZBTB46

Set: abnormal t-helper 1 physiology
abnormal function of the type of T-helper cell whose cytokine production favors cellular immune responses and delayed type hypersensitivity (Mammalian Phenotype Ontology, MP_0005465)
Link: http://www.informatics.jax.org/searches/Phat.cgi?id=MP:0005465
